# Hepatitis chronic

Organism: Homo sapiens
Source: miEAA, MNDR precursor

microRNAs (415):
hsa-let-7b hsa-let-7c hsa-let-7d hsa-let-7e hsa-let-7g hsa-let-7i hsa-mir-100 hsa-mir-106a hsa-mir-106b hsa-mir-107 hsa-mir-10a hsa-mir-10b hsa-mir-1179 hsa-mir-1180 hsa-mir-1181 hsa-mir-1183 hsa-mir-1202 hsa-mir-1207 hsa-mir-122 hsa-mir-1224 hsa-mir-1227 hsa-mir-1228 hsa-mir-1229 hsa-mir-1231 hsa-mir-1234
hsa-mir-1236 hsa-mir-1245a hsa-mir-1245b hsa-mir-1246 hsa-mir-1247 hsa-mir-1249 hsa-mir-1256 hsa-mir-1258 hsa-mir-125a hsa-mir-126 hsa-mir-1260a hsa-mir-1266 hsa-mir-127 hsa-mir-1271 hsa-mir-1273c hsa-mir-1275 hsa-mir-1286 hsa-mir-1287 hsa-mir-1290 hsa-mir-1293 hsa-mir-1296 hsa-mir-1297 hsa-mir-1299 hsa-mir-1301 hsa-mir-1303
hsa-mir-1305 hsa-mir-130a hsa-mir-130b hsa-mir-132 hsa-mir-1322 hsa-mir-1323 hsa-mir-133b hsa-mir-134 hsa-mir-135b hsa-mir-136 hsa-mir-137 hsa-mir-139 hsa-mir-140 hsa-mir-141 hsa-mir-142 hsa-mir-143 hsa-mir-144 hsa-mir-145 hsa-mir-1469 hsa-mir-146a hsa-mir-146b hsa-mir-1471 hsa-mir-147a hsa-mir-147b hsa-mir-148a
hsa-mir-148b hsa-mir-149 hsa-mir-150 hsa-mir-151a hsa-mir-151b hsa-mir-152 hsa-mir-154 hsa-mir-155 hsa-mir-15a hsa-mir-15b hsa-mir-17 hsa-mir-181c hsa-mir-181d hsa-mir-182 hsa-mir-1827 hsa-mir-183 hsa-mir-184 hsa-mir-185 hsa-mir-186 hsa-mir-187 hsa-mir-188 hsa-mir-18a hsa-mir-18b hsa-mir-1909 hsa-mir-190a
hsa-mir-190b hsa-mir-191 hsa-mir-1915 hsa-mir-192 hsa-mir-193a hsa-mir-193b hsa-mir-195 hsa-mir-196b hsa-mir-197 hsa-mir-198 hsa-mir-199b hsa-mir-19a hsa-mir-200a hsa-mir-200b hsa-mir-200c hsa-mir-202 hsa-mir-204 hsa-mir-205 hsa-mir-206 hsa-mir-208a hsa-mir-208b hsa-mir-20a hsa-mir-20b hsa-mir-21 hsa-mir-210
hsa-mir-211 hsa-mir-2110 hsa-mir-212 hsa-mir-214 hsa-mir-215 hsa-mir-216a hsa-mir-216b hsa-mir-217 hsa-mir-22 hsa-mir-221 hsa-mir-222 hsa-mir-223 hsa-mir-224 hsa-mir-2355 hsa-mir-23a hsa-mir-23b hsa-mir-25 hsa-mir-26b hsa-mir-27a hsa-mir-27b hsa-mir-28 hsa-mir-2861 hsa-mir-296 hsa-mir-297 hsa-mir-298
hsa-mir-299 hsa-mir-29a hsa-mir-29c hsa-mir-300 hsa-mir-301a hsa-mir-301b hsa-mir-302a hsa-mir-302b hsa-mir-302c hsa-mir-302d hsa-mir-302e hsa-mir-302f hsa-mir-30a hsa-mir-30b hsa-mir-30d hsa-mir-30e hsa-mir-31 hsa-mir-3148 hsa-mir-3151 hsa-mir-3163 hsa-mir-3186 hsa-mir-3196 hsa-mir-32 hsa-mir-320a hsa-mir-320e
hsa-mir-323a hsa-mir-323b hsa-mir-324 hsa-mir-325 hsa-mir-326 hsa-mir-328 hsa-mir-330 hsa-mir-331 hsa-mir-335 hsa-mir-337 hsa-mir-338 hsa-mir-339 hsa-mir-33a hsa-mir-33b hsa-mir-340 hsa-mir-342 hsa-mir-345 hsa-mir-346 hsa-mir-34a hsa-mir-34b hsa-mir-34c hsa-mir-361 hsa-mir-362 hsa-mir-363 hsa-mir-365a
hsa-mir-365b hsa-mir-367 hsa-mir-369 hsa-mir-370 hsa-mir-371a hsa-mir-372 hsa-mir-373 hsa-mir-374a hsa-mir-374b hsa-mir-375 hsa-mir-376b hsa-mir-376c hsa-mir-377 hsa-mir-378a hsa-mir-378b hsa-mir-378c hsa-mir-378e hsa-mir-378f hsa-mir-378g hsa-mir-378h hsa-mir-378i hsa-mir-379 hsa-mir-381 hsa-mir-382 hsa-mir-383
hsa-mir-384 hsa-mir-3940 hsa-mir-409 hsa-mir-410 hsa-mir-411 hsa-mir-421 hsa-mir-422a hsa-mir-423 hsa-mir-424 hsa-mir-425 hsa-mir-4257 hsa-mir-429 hsa-mir-4306 hsa-mir-431 hsa-mir-432 hsa-mir-433 hsa-mir-448 hsa-mir-449a hsa-mir-449b hsa-mir-449c hsa-mir-450b hsa-mir-451a hsa-mir-451b hsa-mir-452 hsa-mir-454
hsa-mir-455 hsa-mir-483 hsa-mir-484 hsa-mir-485 hsa-mir-487a hsa-mir-487b hsa-mir-488 hsa-mir-489 hsa-mir-490 hsa-mir-491 hsa-mir-492 hsa-mir-493 hsa-mir-494 hsa-mir-495 hsa-mir-497 hsa-mir-498 hsa-mir-499a hsa-mir-499b hsa-mir-500a hsa-mir-500b hsa-mir-501 hsa-mir-502 hsa-mir-503 hsa-mir-504 hsa-mir-505
hsa-mir-506 hsa-mir-507 hsa-mir-508 hsa-mir-510 hsa-mir-511 hsa-mir-513b hsa-mir-513c hsa-mir-517a hsa-mir-517c hsa-mir-518b hsa-mir-518c hsa-mir-518e hsa-mir-518f hsa-mir-519b hsa-mir-519c hsa-mir-519d hsa-mir-519e hsa-mir-520a hsa-mir-520b hsa-mir-520c hsa-mir-520d hsa-mir-520e hsa-mir-520f hsa-mir-520g hsa-mir-520h
hsa-mir-522 hsa-mir-523 hsa-mir-524 hsa-mir-525 hsa-mir-526b hsa-mir-527 hsa-mir-532 hsa-mir-539 hsa-mir-542 hsa-mir-544a hsa-mir-544b hsa-mir-545 hsa-mir-548b hsa-mir-548c hsa-mir-551a hsa-mir-552 hsa-mir-557 hsa-mir-561 hsa-mir-564 hsa-mir-567 hsa-mir-569 hsa-mir-570 hsa-mir-571 hsa-mir-572 hsa-mir-574
hsa-mir-575 hsa-mir-577 hsa-mir-582 hsa-mir-583 hsa-mir-584 hsa-mir-589 hsa-mir-590 hsa-mir-591 hsa-mir-592 hsa-mir-593 hsa-mir-595 hsa-mir-596 hsa-mir-598 hsa-mir-599 hsa-mir-600 hsa-mir-601 hsa-mir-602 hsa-mir-603 hsa-mir-605 hsa-mir-608 hsa-mir-610 hsa-mir-611 hsa-mir-612 hsa-mir-614 hsa-mir-615
hsa-mir-616 hsa-mir-617 hsa-mir-619 hsa-mir-621 hsa-mir-622 hsa-mir-624 hsa-mir-625 hsa-mir-627 hsa-mir-628 hsa-mir-629 hsa-mir-630 hsa-mir-632 hsa-mir-633 hsa-mir-635 hsa-mir-636 hsa-mir-637 hsa-mir-638 hsa-mir-640 hsa-mir-641 hsa-mir-642a hsa-mir-642b hsa-mir-646 hsa-mir-647 hsa-mir-648 hsa-mir-650
hsa-mir-652 hsa-mir-654 hsa-mir-655 hsa-mir-657 hsa-mir-658 hsa-mir-659 hsa-mir-660 hsa-mir-661 hsa-mir-662 hsa-mir-663a hsa-mir-663b hsa-mir-668 hsa-mir-671 hsa-mir-675 hsa-mir-708 hsa-mir-711 hsa-mir-718 hsa-mir-744 hsa-mir-758 hsa-mir-760 hsa-mir-765 hsa-mir-766 hsa-mir-767 hsa-mir-769 hsa-mir-873
hsa-mir-874 hsa-mir-885 hsa-mir-922 hsa-mir-92b hsa-mir-93 hsa-mir-933 hsa-mir-935 hsa-mir-938 hsa-mir-942 hsa-mir-944 hsa-mir-95 hsa-mir-96 hsa-mir-98 hsa-mir-99a hsa-mir-99b
